Organism: Caenorhabditis elegans
Source: WormEnrichr library Coexpression Predicted GO Biological Process 2018
Set type: genes predicted for the term from their co-expression with genes already linked to it

Genes (200):
ceh-17, snt-3, flp-12, unc-103, aex-3, twk-17, dgk-1, egl-10, cal-4, unc-18, plc-1, pkc-1, egl-21, nlp-1, flp-1, F54C9.7, lgc-46, olrn-1, syd-1, unc-43, sol-1, ubc-17, tag-180, unc-2, gpa-14,
hif-1, scd-2, ccb-1, ptp-3, trp-1, egl-47, pdfr-1, trk-1, lgc-56, unc-77, tom-1, ckr-2, unc-58, twnk-1, pde-3, dop-3, acy-2, eat-4, avr-14, odr-3, kcnl-2, rga-6, lgc-39, F10E7.9, snt-7,
ida-1, jph-1, glc-3, snet-1, acr-2, kvs-1, unc-17, rab-3, tpa-1, unc-86, glr-3, unc-79, mec-18, npr-28, egl-3, camt-1, odr-10, egl-2, clip-1, unc-7, gpcp-1, gar-2, kcc-2, flp-18, cpna-4,
lite-1, gcy-15, tbc-18, ser-4, lin-14, tbc-8, F21D12.3, dop-2, cka-2, sta-1, pde-4, cmk-1, ser-2, exc-7, gnrr-4, unc-9, nlp-14, lgc-57, lgc-4, daf-37, unc-64, cho-1, ptl-1, mec-7, egl-8,
dyc-1, gbb-1, dkf-2, unc-10, dlk-1, cwp-5, M03C11.1, qui-1, sulp-1, npr-27, gpa-3, klu-2, mec-9, tyra-3, ubc-21, kin-2, ckk-1, marc-5, cab-1, mgl-3, slo-1, unc-104, lad-2, npr-16, egl-36,
flp-11, sbt-1, unc-13, gbb-2, daf-5, glr-1, che-12, unc-36, kin-1, dop-1, abts-3, snn-1, mgl-2, unc-80, cdka-1, mec-1, amt-3, klu-1, tbc-16, lin-18, dop-5, mapk-15, npr-18, gpa-7, glr-5,
mec-4, ceh-24, unc-25, aat-5, unc-47, unc-41, acr-19, kin-29, aex-6, madd-4, cha-1, sng-1, nca-2, cpna-5, twk-7, nhr-6, nmr-1, trp-2, lgc-58, lron-14, gcy-8, acy-1, twk-43, unc-16, snt-4,
grk-2, gpa-2, snt-1, jnk-1, unc-14, ncx-4, mod-1, rbf-1, slo-2, K09E9.4, flp-9, frm-3, gar-1, bug-1, npr-3, tax-6, unc-31, lim-4, saeg-1, sad-1, pde-1, rimb-1, cat-1, dyn-1, flp-7

Gene set: dense core granule maturation (GO:1990502)
